# Acquired cubitus valgus

Organism: Homo sapiens
Source: Enrichr library DisGeNET
Set type: genes associated with a disease
Resource: https://www.disgenet.org

Genes (22):
- BRAF (B-Raf proto-oncogene, serine/threonine kinase)
- CBL (Cbl proto-oncogene)
- CHST3 (carbohydrate sulfotransferase 3)
- CLCF1 (cardiotrophin like cytokine factor 1)
- FGF9 (fibroblast growth factor 9)
- GJA1 (gap junction protein alpha 1)
- LMX1B (LIM homeobox transcription factor 1 beta)
- MAP2K1 (mitogen-activated protein kinase kinase 1)
- NF1 (neurofibromin 1)
- NOG (noggin)
- PEX1 (peroxisomal biogenesis factor 1)
- PEX2 (peroxisomal biogenesis factor 2)
- PEX5 (peroxisomal biogenesis factor 5)
- POP1 (POP1 ribonuclease P/MRP subunit)
- PTH1R (parathyroid hormone 1 receptor)
- PTPN11 (protein tyrosine phosphatase non-receptor type 11)
- RAF1 (Raf-1 proto-oncogene, serine/threonine kinase)
- SHOX (SHOX homeobox)
- SIL1 (SIL1 nucleotide exchange factor)
- SOS1 (SOS Ras/Rac guanine nucleotide exchange factor 1)
- VPS13B (vacuolar protein sorting 13 homolog B)
- ZDHHC15 (zDHHC palmitoyltransferase 15)
